Organism: Danio rerio
Source: Alliance of Genome Resources disease annotations
Evidence codes: IEA electronic annotation

Associated genes (1):
- mcidas (multiciliate differentiation and DNA synthesis associated cell cycle protein): implicated via orthology, IEA based on MCIDAS (Hsa)

Disease: primary ciliary dyskinesia 42
A primary ciliary dyskinesia characterized by severe reduction or absence of multiple motile cilia in respiratory epithelia, onset of respiratory insufficiency soon after birth, recurrent upper and lower respiratory infections, and absence of laterality defects that has material basis in homozygous or compound heterozygous mutation in the MCIDAS gene on chromosome 5q11.2.
Identifier: DOID:0111855
Synonyms: CILD42; MCIDAS-RELATED CONDITION; primary ciliary dyskinesia 42 without situs inversus
Parent terms: is a autosomal recessive disease; is a primary ciliary dyskinesia
